CCNT2 (cyclin T2) (part 2 of 2)
Homo sapiens, TFLink, small- and large-scale evidence

Targets, continued:
AP2A2 ADPGK SNRK BCAN REST BNIP3L ANKRD54 TBC1D4 NKD2 PLCL2 KNTC1 DLG4 SREBF2 RABL6 SPRR2A NEK4 FZD3 ABCF1 SMIM12 PAN3 ALOX5 ROCK2 PRDX5 ACBD4 CMC4
AQP11 ANXA2 AANAT IKZF5 MKNK1 MCU H1-4 PHF20L1 LAMB1 PPFIBP2 MSTO1 TJAP1 LNX2 GTPBP3 POLR1D WDR62 PTCH2 HSPE1-MOB4 POLE GLG1 NFATC4 ZBTB44 PTTG1IP AKAP1 SIRT5
DUSP12 ATP5F1B M6PR SYBU IRF2BPL SYNJ2 EMC8 ARMC10 UFL1 TPGS2 SART1 AP1S3 VGF SLC25A40 SIGIRR S100PBP FRS3 GRHL3 AIDA PTPN12 PDE6D PPP2R1A SACK1H SLC35D2 SPTA1
ZNF184 TMEM221 GFI1 DERL3 ACSL3 CARHSP1 FAABTP P4HA1 SCARB1 LMAN1 KRT3 FOXJ2 PODXL2 HNRNPK MEX3C ETV2 TGS1 IER5L SNAP29 POLD1 CCDC87 BTBD19 STX16 ARL4C LRATD2
VPS18 CSRP1 ZGPAT ALG10 JAG1 NDUFA10 COMMD8 PKLR TET3 RFX1 SDF2L1 SKIC8 POLRMT RNF168 CDC42BPB INPP5K MVD KCNAB2 MED13L L3HYPDH P2RX4 TASOR ZFYVE21 GPR85 WDR41
TSHZ1 OPRL1 RHBDD1 EEF1AKMT1 LDAH LLGL1 HMGN2 IDUA SMIM8 HMGN3 ZIC2 TNRC18 MRPS7 TYK2 ZMYM3 PRR12 HERPUD2 IPMK EIF2A PWP1 PARK7 OIP5 CTDSP2 CD68 MGAT5B
KCNK1 DCAF7 SGPL1 C3 AMPD3 CIAO2B AFG1L ENOPH1 UBE3C VOPP1 FTH1 TWF2 SPHK1 IPO11 ZCCHC2 TBC1D20 LPIN3 PDE4A VAMP8 HOOK3 CDK2AP2 COLEC11 ASCC2 CDC42BPG AGTRAP
SNX15 CCNE2 TMEM126A AFG3L2 PAIP2 TCTA UBE2L5 OMA1 KGD4 TMEM138 B3GNT3 BRD1 GPR137C EPRS1 GDPD1 ZDHHC20 DCPH1 GAPVD1 NKRF PUM1 EIF2B3 CEP43 COG1 CEBPG PLA2G12A
TMEM59 DOK4 PUS1 WSCD2 MMP24OS TUBGCP6 MMP17 CASTOR2 COX5B ZNF511-PRAP1 TRDMT1 BRD10 ODC1 RABAC1 SFXN2 ASL FNBP1 ICAM5 AAAS EIF4E2 OGDH ZNF277 GTF2H1 PRRC1 CCDC157
CSE1L ZNF248 CA8 SCAI FARS2 DDR1 MSL2 SLC3A2 DEDD2 LRCH3 PRPF38A MOSPD2 MATR3 IRAK2 HSF4 RHOC GSTZ1 YIPF1 NDRG1 ISYNA1 CARS1 IGF2BP1 CYTH2 DCK LACTB2
MECR SMNDC1 SNAPC5 ERGIC3 ERLIN2 LTN1 RTN4R EPN1 SARAF ZNF219 CREG1 TBC1D25 TMEM216 GNA12 KBTBD2 SYT10 UBL7 RBM15B LMBR1 GSK3B GFM1 PISD SMARCE1 RNF103 SMAP1
GYPA RAD50 ATP23 HARBI1 MAD1L1 ENO3 SCAMP1 PLXNB3 CCNY ACADS TTF2 DCUN1D5 ZNF786 RBM4B SMCO4 TGOLN2 C8orf76 PPP4R1 SH3BP5 KSR1 BPTF GTPBP8 NCAPH LMO4 MPDU1
BCAS4 FASTK CPEB4 ZNF275 TEX14 DGKH KTI12 BCAP31 MNX1 KRTAP10-6 SIRT3 ZCCHC14 SAPCD2 TMEM135 FSD1L JRKL SLC36A1 UBA52 MDM2 PBK DPF2 TLK1 MON2 MRPL57 NUP210
NUDT15 PAF1 STK17B URB2 ANKS6 SYDE2 STEAP1 RETREG3 TRIM25 HEATR5A E2F6 SRSF9 TTLL7 RAB5A CORO1C C18orf54 TMEM126B CNKSR3 GBA1 MED14 SLC61A1 ATP7A SMIM15 LYL1 TAGLN2
TRIM58 ECPAS ZNF425 ZNF488 ARHGDIA BUB1 FCER2 LIPT1 RFESD BAHD1 B3GNT4 CYB5R3 KRI1 EIF4B GBGT1 LTBP2 TIMM8A POLG2 KIF4A USP31 SYCP2L MTMR4 SPA17 BBIP1 DICER1
NAA15 GTF2A1 DNAJC9 KCNIP3 SKIDA1 TLCD3B CFAP96 UBQLN4 HCFC1 TP53I13 ZC3H18 XPNPEP3 SLC60A2 CSPG4 PTRHD1 ITGA5 ATP6V0D1 PPP6R1 MARCHF5 CERS5 MRPL14 BMPR2 MMD PGRMC1 DHX30
CNOT6L TOPORS PRSS12 DPF1 GPANK1 GLUL PRTFDC1 ZRSR2 TMEM267 KLHL12 TCP1 AHDC1 ADCK2 PXMP2 GGCX ARL6IP1 RPS21 VHL B4GAT1 AARS1 GSTCD CERS4 QDPR CCDC83 PRKCA
C18orf21 TATDN1 PPP1R8 ZNF84 ARFGEF1 KCNRG NEIL2 CHSY1 SLC25A4 PRMT6 PPP4R3A DLK2 SELENOS HSD17B7 MAN1A2 PDIA5 ZNF558 SF3A3 LFNG WWP1 SKAP2 PIK3IP1 SLC2A4RG SMYD4 NUTF2
MCUB SACK1A SH2D3C ADCK1 PIK3CA ICAM3 NUDT4 MOAP1 RIC1 NUFIP2 DLX1 SPOP TCF3 PDS5B UBTD1 TYW3 CP PI4KA PRR3 SAMD8 DSTYK SBF2 EMD PKDCC PSMC3
PA2G4 CCNDBP1 KMT5A ARMH3 SNX11 KCTD3 NIF3L1 CCDC71 SKI VPS37C DDX6 USP4 NAP1L5 AKIRIN1 IGSF3 YBX1 SLAIN1 FOXRED2 SLC25A33 ZNF395 NSMF CDKN1C UNC5A LOC112694756 KPNB1
TRIM4 USP20 CDKN3 MPP1 GGPS1 NAT9 LMNTD2 CAD ARHGAP23 KAT6B LGALS8 H2BC26 DEUP1 XK ZNF446 SCAND3 FBXO32 LRRC8B LETM1 STAT3 AGO3 PAICS PHF14 NUDT18 BEX4
CMC2 FADD TMPPE RAB11FIP3 KEAP1 GCSAML PKD2L2 GPR153 LONP2 ABT1 RTEL1 SFTA2 ENOSF1 TRIP11 PHKB H2BC4 MRPL40 MSANTD2 SLC2A13 MRPS23 FEV ZNF592 DNAAF10 NABP1 GEM
SLC66A2 RIPOR3 STOML1 COLGALT1 EXOSC6 PAOX MCM6 ESCO1 ZC3H3 TUBB RPS16 OAZ2 MAN2A2 VPS39 NT5DC3 MANBA NAA25 PRELID3A GRAP2 RPS6KL1 GMFG PRDM11 SLC39A11 USHBP1 PDXP
PARP16 FBXL8 EBF1 KRCC1 ACO1 NDUFC2 USP46 LDHA TRAFD1 BOD1L1 C1QL1 DHRS12 WIPI1 RAD51C BLVRA SERTAD2 SNRNP200 H4C1 AHCYL2 CFAP73 CSK TEX15 TFEB PSPC1 RASIP1
SOCS7 GATM NDUFS1 RBFOX2 CEMP1 SLC30A5 PPM1A TOMM22 ZFAND2A CDPF1 YTHDF1 EBAG9 UBN1 MGAT5 DNAJA3 SYVN1 CXCL3 TIMM22 PRIM1 RBBP8 SPRYD7 PUSL1 B4GALT4 IRF2BP1 NME3
MTHFS TRIM11 KCTD7 CRLS1 UPF1 COPB1 KIF9 ARB2A PRDX4 TMEM240 WDR45B ERMAP LRRC36 TBCB PLCG2 TRAK1 RAD51AP2 RPE PTPN1 SETD5 SART3 METRNL ATAT1 TSR2 PRPF19
ATP9B NANP PSEN2 MEPCE RBSN CHKB-CPT1B ARHGEF18 MACIR POT1 P2RX1 MORF4L2 NUP107 ARID4B CHAC2 IQCE SHMT1 IER5 CTTN VKORC1L1 VPS11 TEF SH2D4B PHF10 RNF170 UBA5
KNOP1 CHCHD10 SEPSECS ACOX1 CKAP2 GARS1 LRATD1 DHX34 ZNF276 ATM SF3B2 MYL6B MAP3K14 THBS1 PHKA1 SPACA6 PPIH C22orf46P CCDC3 CRLF3 AP5B1 B3GALT4 FAM162A TGFB2 PLAGL2
MEGF8 RAB1B PRKRA ADAR SGK3 C5orf24 UBE3D ETFDH WWC2 GMEB1 TMEM245 LIPT2 MIF4GD MATCAP2 COQ8A SMIM10 DRC9 BORA ABCA5 FN3K RIOX1 TMC6 UBE2Q1 H2AZ2 N4BP2
FZD7 ELP2 GORASP2 REV1 ARMC6 HUS1 CDCA4 NTN3 CA13 QRICH2 IQGAP1 KREMEN1 IMPDH2 SNRNP35 CORO7 TNFSF9 RHPN2 YME1L1 ANKRD17 ZNF517 PLP2 CDK9 DYNLT4 EXOC2 CARD11
POLR2D ZNF766 FIBP PSAT1 ALG12 STARD6 C3AR1 PSME1 MTCH2 YIPF7 SH2D7 PCCA NCBP2 STAU1 MYDGF IMPA2 PELP1 RPL22 PPT2 SLC25A5 ENTPD4 SETMAR DHX40 KBTBD7 CKLF-CMTM1
VWA5A PRR36 LRP1 ATG10 GADD45GIP1 PRDX2 ITPRID2 MRPL55 WDR25 MFHAS1 PAM COIL PACSIN2 ZNF865 SLC38A12 TAF4 TRIM39 GABARAPL1 KPNA1 STARD10 PHF13 FGFR4 CEP83 CROT ZHX1
RNF139 PON3 TRIB3 EXOC3 ZNF143 THEM4 KIF16B NOL4L KIAA0040 HMGB3 AQP10 PANK3 HSD11B2 CFLAR TUBA4A MBOAT2 CSNK1G3 H2BC17 DENND5A CARMIL1 C17orf75 THBS3 AKT1S1 SLC30A9 SDHAF4
LCOR OSBPL9 TOMM34 AKAP8 SLC22A5 FOXH1 CCDC126 CHCHD1 NOL3 USP9X ZNF687 B9D1 HECTD1 NEIL1 SMURF1 PPM1H HOMER3 CIZ1 DGKE SLC7A1 PSMC3IP COQ10B TROAP CLCN3 STX16-NPEPL1
TEDC1 CD46 ABHD14A CDS2 EPHX2 PHF12 LLGL2 ALDH1B1 MORC2 LRWD1 NYAP1 CNOT2 ZFP69 TNFAIP3 PLEKHA3 SHTN1 LTV1 TAPT1 PDK3 KATNAL1 KLRG1 SLC50A1 MICALL2 TUBA1C STX10
DNAJB5 ZNF432 COX20 NUDCD3 PABPC1L ETV3 APEH EEF2 ARHGEF11 KHDC1 CLN5 CCDC134 HCFC2 KPNA4 ZBTB1 PTP4A3 GABPB1 MGST3 CNIH3 IQCH ELL TRAPPC1 RRS1 C9orf78 HEMK2
TMEM168 TAF1B USP19 PRSS21 CKS2 ZNF10 VRK1 PNMA8A IKBIP HTR7 DNAJC21 DRAP1 HERPUD1 PUS7 HIPK1 SH3BP1 MRPL36 MLH3 RPL39L RPGR WT1 RHOT1 RGS10 PLVAP FAM120AOS
IPPK RPP40 RARS1 BARD1 VPS33B GRIN2D DHCR7 CUTA KCNC4 SLC38A9 MISFA DNAAF1 GPR157 TRAK2 DUSP7 USO1 ENTR1 NUBPL SS18 SGCE TENT5A CCDC9B SH2B2 MAP3K3 E4F1
SEH1L ATF2 DMAP1 CAMK2N1 RNF145 SRA1 MADD SAMD4B ATG3 GXYLT2 SHFL CHD1 CAAP1 ENDOD1 TSC22D4 WNT9A NOP2 VANGL2 IFFO2 TMEM117 OSGIN1 CC2D2B FBF1 NR4A2 PPP1R3D
ICA1L HSPA1A ZNF644 EIF3D MELTF CLN6 ZHX3 RPS20 MRPL9 PTPRU BRCA1 PLEKHA5 SCNN1A UBE2S SERPINB9 ATXN7L1 ITGB1BP1 VPS13C ABHD4 HDDC2 RICTOR PRR14 CHDH TNK2 AATF
ZW10 NISCH MRPS17 GPBP1L1 ANKRD9 NPLOC4 ZNRD2 C3orf38 ATP8A2 EPB41 RAB40B POLE3 SLC19A2 SKA3 MED29 GATC TCF19 FANCM BRF2 NELFA CD226 EPS15L1 ST6GAL1 LRRC47 PSMD13
ABHD18 TIGD5 PPFIA3 UCP2 RRBP1 MCRIP1 TIPARP ANKS1A SH3GL1 SSH2 ABLIM3 NR6A1 IDH1 GCHFR IARS1 SLC25A45 NGLY1 FKBP14 IFNGR1 COL6A1 FOXK1 AHNAK2 PPA2 PPP1R12A ANTXRL
ARHGAP22 ZNF335 PTPN4 LRRC8A CTDSP1 SLC9A1 VAX2 ITGAE CANT1 WBP4 NR2C1 CDC34 PKN2 PFKL GZF1 RAB6A NETO2 BIN3 LHFPL2 C2CD3 CDCA5 CEP192 SUPT20H SLC6A6 MIMS1
SAFB NRN1 NDUFB1 SF3A1 SERTAD3 RALB FOXO6 RPS6KC1 TOR4A ANKRD16 CERK NENF TMEM106C PTP4A1 REX1BD WARS2 WDR45 GFUS EXO1 AZI2 SPNS1 EPAS1 EEF1AKMT4-ECE2 FANK1 ZFAND2B
TRIM33 DLG2 PLAGL1 ZBTB42 ATP5ME LUC7L GPR176 SLC22A23 EMP2 RANBP10 QTRT1 MRPL39 NT5M FICD DDX18 ELK4 ZNF34 POU2F2 ZDHHC21 KIF5A RBM45 GDA SIRAL1 ISG20 MRPS6
NFE2L3 YIPF4 CIAO3 RBM11 ABHD11 FILIP1L ZBTB2 ZNF148 ZNF514 TUBB4B CTSZ TMSB10 CDC42SE2 PRKAR1A TTC39B MTURN CREB3L4 NCLN LCA5L ELAPOR2 REXO4 DNAAF8 TRAF6 SPOPL CTNNBIP1
RTN4 ATP6V0A2 RPL21 ALG8 APEX2 HSPA8 CSNK1G2 USP1 PRRT1 FBXO45 SLTM UBE2W ZBTB20 MED4 ADAP2 ACBD7 PDIA4 CAPZB CHPF SEC11C EGR4 CLCN5 TENT4B AGBL2 QTMAN
ZYG11B SDCCAG8 ANKRD10 PLLP NCAPD2 CPNE7 TAF10 DYSF ZBTB7B CSKMT FNDC8 TUFT1 TIGD6 ZCCHC8 EPB41L2 RNFT2 IL23A DAPK2 H6PD S1PR2 NCOA3 GAS6 MEIOB ADH5 PLCB2
GCH1 KLHL27 SIRT1 RPL18 CDC73 CDC25C ANKRD31 BUD13 GNPDA2 CASD1 TPM1 GPN3 C1orf167 SFMBT1 CINP HMBOX1 EFNB2 MCM7 LIMK1 HCFC1R1 IP6K2 MYL4 PPP1R3E ATPAF2 ANKS1B
TRMT61B FOS PPM1J ALDOC RIMKLB NPHP1 LRRC57 MAPKAPK3 HOMER1 WAC SLC5A11 CASTOR3P CCDC148 AKR7A2 HSPA5 APOE LSM2 RAB42 HIRIP3 KIF21B MBOAT4 HGSNAT YJU2B MAML1 SLC16A1
ATL2 PICALM PTER DRAM1 BRAP MAP3K8 MLX POLR1E SOCS3 MSRB2 ACAD8 DNAL4 MRPL58 CLPX VPS4B SLC43A2 ATF3 POU3F2 MED25 SSR4 TBC1D2B ALDH2 GATA1 ZC3H14 CNN2
TMEM214 UAP1L1 DHDH ARHGEF16 SNRPE FSTL3 GABRQ CNOT10 ARHGEF3 SYNGR4 RPS3A TRAF7 UQCC4 CPLANE2 COPZ1 SNX29 WDR89 USP34 BEND6 CCDC85C ELMOD2 CORO1B UTRN EFHD2 USP27X
SPTLC1 MRPS35 POLR2H LDB1 CHUK SLC4A7 NUP133 MAPKAPK5 B3GAT3 ALDH1L2 SUZ12 ATG9A NUP54 ATG4A DHRS11 PIDD1 RBX1 MCAT MAPKAP1 C11orf98 SEPTIN1 ZNF521 GLRX2 ZNF398 GNG10
GTF2IRD2 ALMS1 CAPN7 PROCA1 SNX24 BLTP3A FUS MSL3 UBXN1 CDC42SE1 GOLGA2 MPP3 LRRC8C GVQW3 LSM12 PITPNB SPECC1L ACVR2A H2BC13 ARPC1A RAB5C POLN ECE2 RESF1 DPH6
JMJD6 EIF3J BCL2L11 ABL2 ABLIM2 STK3 EEF1AKMT4 TM2D2 DHX15 GABARAP SRD5A3 MACROH2A1 ENTREP3 PLEKHM3 CRACR2A TMEM141 TBCCD1 MTM1 PFKP PEX11G HTD2 HAUS8 TPRN SLC66A1 TXN2
BKGD NOL11 TMEFF1 SMKR1 TGFBR1 CTDSPL2 SUPT5H CYB561A3 FNDC4 GLIS2 PITX1 RGP1 LNPEP SH3KBP1 TGM2 NMU ZNF703 ITGA9 SPATA1 ABHD12 ZNRF1 DCBLD1 IL1R1 GTF2I MEGF6
DNMT3B ZMYM2 OGFR BTBD10 VPS26A CCNL1 STAM FCHSD2 NFIL3 GDI2 PPP2R3A SLC8A2 NEDD4L PPM1M POLK UGT8 PDGFRB NOXA1 TLCD2 L1CAM NDUFAB1 HLTF ZNF559 UQCC3 AKT2
CLCN2 PLK4 APPL1 SEC24B RPRD2 GCN1 SAP30L GCLC USP49 CD320 GIGYF1 UBE2F BLTP1 SPINDOC NBR1 GPR63 ACVR2B NCK1 ANKRD40 ZFR CUL4A TTC6 MCM2 DNAJC27 TNFRSF19
CCNT1 CLASRP NEURL4 ATP10D LRRC28 METAP1D BRI3 ZDHHC4 KLF13 LRR1 CALR3 LRP11 TEDC2 STK24 TRMT1 KCTD6 NFKBIA SMAD5 PNKD TP53 EIF2S2 SPTSSA IL5 CR1L TTC3
ZNF239 PPARA LRRC41 RPS10-NUDT3 CYB5R4 VEZF1 ZNF367 CALCOCO2 JUND PLIN5 H2AC20 ST8SIA6 ATP8B2 TEN1 TENT4A YWHAB CELA2A VPS36 DYNLL1 SAV1 GPS2 ZFPL1 MSMO1 ADAM15 FBXW9
TCEA2 EHF RBM15 TMEM120B LSM6 DLEU1 ATP5MK ALG5 AGAP1 SCFD1 TCF15 USP25 MTMR10 UBE2R2 ZNF783 ESPL1 ZNF32 NDRG2 CC2D1A NANOS3 CBFA2T2 PFKFB3 NSUN4 HMBS DENND6B
CDV3 ENTPD5 AJM1 GPNMB AGPAT5 MAPKBP1 NDUFA12 ITGB2 TAP1 LRRCC1 GPR108 RASA1 UROS ZNF280D CBX2 SMC6 BZW2 PRICKLE4 MCIDAS ZNF775 PARS2 SLC48A1 ASB13 CRKL ILF3
BBC3 HACD1 NEBL IPO13 TBCD ERCC6L2 TOMM40 NOTCH1 DNAJC4 GPSM1 OPA1 PPME1 CEP120 GSE1 TAF1 SCML2 SNX18 MBOAT1 NXN TRIM62 SPPL2B SACK1G THAP4 TALDO1 TMEM256-PLSCR3
TP53BP2 FOXP4 FBXO21 AP3B2 DOLK IGSF9 GCC2 RNF214 GTF3C3 SLC25A42 ZNF740 SUDS3 SETD9 FRA10AC1 ARHGAP1 CAND2 SLC16A3 RUFY1 TBC1D22B PHF20 SPAG5 DHX9 TRIM65 GPAT3 ERI1
CLOCK TNNC2 AARS2 SURF4 C8G CFAP298-TCP10L ACTR3 NT5C1A AXIN2 FIP1L1 SPRYD4 IFT38 TCEA1 TMBIM4 ACER2 POFUT2 MSL1 ABITRAM VSIR MIX23 TMEM223 TMEM18 EOGT INPP5F INHA
HNRNPDL AAGAB COQ8B SELENON CHFR GPAA1 SLC29A1 BACH1 FBXL13 SNRNP48 SELENOF CEPT1 LONRF3 CHERP NCAPD3 ZBTB34 STAT5A TEAD3 TTI2 XRCC2 TM2D1 RAPGEF3 CPTP ANKIB1 PPM1G
PRMT9 RELN MXI1 SUMO3 RPL36AL SNX4 SLC6A9 EPPK1 AFG2B UBAC2 KATNBL1 TMEM65 KCTD20 TAF3 RAB6B NSMCE3 ZNF761 BIRC2 VPS26B GEMIN7 FAM13A PABPC4 CA1 ATP13A2 CNOT9
NKTR ERBB2 TRNAU1AP GGNBP2 RBBP4 GMCL1 LIMD2 GDF1 FAM234B KCNH2 RHBDL1 MECP2 SOCS1 CFAP251 UQCR11 FMR1 GATAD1 CELF5 PIK3C2B CEP78 PRKD1 SCAP FZR1 SHC2 AP5M1
IL6R RBM38 USP28 HRK SRSF6 UCKL1 KIF27 FAM199X CCND1 SMCO1 DRD4 SAC3D1 PLEKHB2 SESN3 GDPGP1 RBBP7 C6orf120 DYNLT2B QPRT HPS5 GPRIN1 ARMH1 RUSC1 ST7 ABCD1
TRAPPC10 YWHAG MLEC TGFB1 MRPL49 NFKB2 RGL2 TMED9 IQCB1 DHX16 DHRS7 TMUB2 ACP2 MDH2 TMEM182 LBHD1 KIF22 WHAMM S100Z TMEM41A TSNAX CKAP5 KCNH4 KLF5 ABHD6
CAMKMT CENPQ PFN4 FANCG FAM91A1 SHARPIN BMP8A GPX4 SLC46A3 TMEM120A ZFTRAF1 DNAJA2 COQ2 UNC50 GTF2IRD1 PPP1R7 FNBP4 TMEM54 USP2 RARG NFKB1 EFCAB14 SYTL2 SRSF7 LGALS1
CREM DOK1 ZNF589 CLINT1 ACSM4 KIAA1328 ZNF543 MYO18A TMEM41B SIL1 CCDC63 PHLDB1 SCAND1 PAPSS1 HOXC13 IL33R PRKCI TMEM183A MRPS9 OTULIN ATIC SMCR8 NFYC RPF2 NUDC
HHEX HES2 NME1 TRAPPC6A TM9SF1 FRMPD1 ZNF527 ZBTB38 STC2 THAP7 BICDL1 FAM168A PALLD DSTN ZNF709 HDIP1 TNNI3K FBXO36 VWA1 VIRMA NEK8 CAMKK2 PRKRIP1 MITD1 SCRT1
ZNF436 CDC27 BAX TECR SAP18 ANPEP DPP3 AHNAK MRPS28 C1QBP NDUFB9 RAI14 FOSB RMDN1 RALGDS SLC71A1 ERRFI1 TDRKH SNX30 TOP3A CTNND1 MZT2B TCHP TMC7 WEE1
PIWIL4 NR4A1 TPM3 FSCN1 USP39 GPSM3 USP12 UBQLN2 BLVRB SEMA3D MTIF2 MRPL4 MARCHF7 MACF1 NINJ1 MRPS15 KDELR3 NECTIN2 MACROD1 UNC5B RAP1B NAIF1 ZNF623 COMMD7 TXNL4A
WDR91 MGAT2 JPT2 PAQR4 PTGR2 FAM135A INTS6 L3MBTL1 LIG1 MMP11 NDST1 ZMIZ1 VTA1 TPP2 ADHFE1 MAZ EFHB AP2A1 WASL AIG1 ADGRG1 ZC3H12A VDAC2 ZNF396 CD47
EZR BCL2L12 MAFA YWHAE ESRRA RMI2 HPS4 NTRK1 MYO9A ANKRD11 C1orf232 FBXO15 PRKAR1B SLC35E3 RNF7 C3orf18 RNF216 DDX39A CITED4 TRIM3 MAVS KANSL1 FNBP1L HBS1L SPATA33
SLC25A32 FHL2 SPIRE1 PORCN CYB561D1 CLASP1 NTAN1 TREX1 KIZ HROB RETREG2 RNF225 FES HMGCL UBE2G1 TRABD2B JADE2 POLR3K RTF2 FAT1 GRIN3B POLE4 HTR6 TECPR2 TMEM208
DCBLD2 GSPT1 NFKBID ZBTB40 CDKN2AIP MPHOSPH6 ORAI3 KCTD11 PPP1CA EFL1 UCHL3 NOL9 DNAJB4 SNAP23 HCST SPATS2 ATRAID CTH DNMT3A ADGRE3 APOO PDZD8 LRRC40 AP4M1 KIDINS220
FURIN C11orf21 TGFBR3L ZFP1 ZC4H2 ZNF789 DR1 COMMD1 PITX3 RRP8 PVR MYO5B PTCH1 STK38L ARHGAP4 HTR5A SCN9A AKAP9 FERMT3 ACCS ADRM1 SLC31A1 C5orf63 ZSCAN30 PGAP2
ZNFX1 ABHD5 SLC25A39 ANTKMT RINT1 ZFAND6 TSLIG1 HSD17B4 USP24 PCSK7 MAJIN ARHGAP33 YBEY CPSF4 CLN8 EXOSC10 PPHLN1 CR1 BAZ2A FOXA3 TADA2B MED26 INO80E LIG4 POMZP3
SC5D ERO1B SLC41A1 DYNC1I1 PSMD9 GRK4 RHOBTB2 NEDD1 TMEM177 UBB PSMD11 IFI16 EDC4 PUS10 CHRAC1 SNAPC4 AJUBA LIMD1 SCAMP5 NFRKB EML2 GLT8D2 PTGES2 MAPK1 TIFA
LRRC42 PMM1 BSPRY CENATAC NDUFA7 PIP4K2A VEZT RPL10 HS2ST1 DNAJB11 PTHLH TTLL1 ARFRP1 SRP68 ZNF511 CPSF2 LATS2 SDHAF3 DIABLO HIVEP3 MARS2 BRCC3 RHPN1 MGAT1 USP6NL
LOC645967 CCT8 UXS1 KLLN PTGER3 HACE1 NAB2 GALC CAMK2N2 COQ6 RNF19A NFIA CDC42EP1 MLST8 UBE2V1 SKP1 BRPF1 B4GALNT4 PSTPIP2 BTBD7 RTTN ASF1A NCAM2 TLL2 REPS1
ZNF891 AKAP5 TMEM70 EEF2K TRMT61A FAM178B PCYOX1L UBIAD1 NCBP3 CEP350 HMCES MLF1 HSP90AB1 PPT1 OBSL1 MAPK8IP3 RC3H2 EPB41L4A ZNF438 MGRN1 RHBDD2 CSNK2A2 RNF166 TSPAN17 PLAU
STAG1 PPFIA1 RO60 ZMYM5 SMIM26 NIN DEXI TNFRSF10B SLC9A6 SLC45A3 IMP4 CLEC16A HINT1 CHRNA5 SIAH1 MKI67 RMI1 ZYX PRADC1 ZC3H6 TCAF1 TTLL13 KIF13B ERP29 CRIP2
FAM131C GARNL3 SRI NCOA2 CENPS DAB1 MRPL44 RALGPS2 ARHGEF1 PSEN1 KRABD3 MAP7 IFT74 CDC42 LRRIQ3 B4GALNT1 RANBP3 ZNF414 TESMIN SCLY RNF151 ZBTB22 CPEB1 PSD S100A2
NUDT16L1 TXNIP EEA1 CFAP410 TMEM233 BSN MXRA7 WDR6 TMEM147 OTUD4 SYN1 NFS1 PANK2 YTHDC1 NECTIN1 WDR55 SMPD2 RNF187 PTS SLC29A3 TUBA1B RNF114 IFT140 NMNAT3 CHKA
CPQ SFRP5 PLA2G4B BORCS5 DDX51 UBE2D4 NUP153 TMEM63B DNHD1 CHD9 MRC2 TMEM254 GP6 DUSP3 CD55 MOB1B ZNF202 TBC1D9B ADGRD1 MT2A MIA3 NR0B1 RPL36 TBK1 CREB1
DYNC2H1 SDCBP ITPKC RFWD3 SDHAF2 NCKAP5L NAGA TRIM63 KIF15 TMEM256 DNAJC5 CECR2 SRRM3 UBXN4 MTX2 NOL8 RPN1 ZNF746 ARID1B JADE3 BCL6 STIMATE THSD8 EPHB6 ZNF445
QKI TRPC1 ARL4A C9orf43 ATG7 ITGB3 CRBN RELL2 FAM24B GFPT1 ERLEC1 MYL9 MAGI1 IQUB CDK2AP1 EGR1 POGLUT3 SLC25A52 CA11 BBOF1 EXOC3L1 DHRS13 ICAM2 SF3B1 UBASH3A
CILK1 PEAR1 TRMU GPR137 CLTA TSHZ3 WASHC5 GTSF1 ZC3H8 KRT15 SYNGR1 LIN52 SHOX2 MRTFA JAKMIP1 OPLAH SLC7A6OS SPOCK1 VPS37D WIPI2 CNBD2 POLD2 MMAB ACYP2 ZNF839
DKKL1 HTATSF1 SLC26A11 TRAM2 PDCD11 LENG8 LAMA5 ZNF174 BAP18 DDB1 AGTPBP1 ERMARD CCDC85A PTGER2 TMEM64 RNF146 ZNF316 CCDC13 RAD17 TTC7A DLX2 SUMF1 INTS13 RSAD2 ULK3
DIP2A CAMSAP2 RSRP1 REXO2 NSDHL ELOVL6 ELOVL7 CYP2R1 SH2B3 UNC45A BEND7 PRRC2A GNL3 IDI1 PPP2CA BABAM2 CDKN1B HEY2 PPAT FUNDC2 ITGAV PIKFYVE CNTROB HEPH CYB5D1
PTPRN2 PLEKHG4 RAC2 GPR148 DEPDC1B MAN2C1 DDX23 ZNF721 CCDC112 TRAPPC2L ZNF428 FAM149B1 ZDHHC18 ACADM MTUS2 ZBTB41 NUDT19 UBE2V2 FAM111A ELAVL1 PACS2 LGALS12 CLP1 KIFC3 MINDY2
STXBP3 PARD6B PINX1 DRC8 ZC3H10 SCMH1 BMF UNC119 AMIGO1 PLS1 RHEB ARG2 IL17RA NFE2L2 LRP12 SMPD1 KDM6A KLF16 TMEM268 PTMS PRKACB PTPRA FDXR SERGEF PEX3
PALS1 ATPSCKMT RAB11FIP2 INO80 GYG1 ELAC1 TAF12 ZBTB26 AHSA2P SMPD3 CCDC71L LEMD2 KAZALD1 RFX7 GADD45B NAA80 GABBR1 HPCA KCNG1 PIGP PSMD3 METTL23 RNF2 TES CIAO2A
DOCK3 ABCE1 GANAB SEC14L4 HNRNPM NOX1 DXO ARIH1 NEK9 COG2 SHCBP1 ANP32E SLC39A7 SURF6 AMDHD2 TMCC2 LPIN1 CDCA7 RFK TRIP12 BCL9L RCCD1 ROM1 NBPF1 QRICH1
THRAP3 ACADSB GABPB2 NF1 RAPGEF2 SAXO5 USP7 EAF2 HEBP2 ZNF337 ARPC1B LRIG2 TSC22D2 PHOSPHO1 ARL15 COPG2 DUSP9 TNFRSF8 SHLD2 RAB8A MTERF4 PPP5C DISP3 MATCAP1 RPS6KA5
POLR2E ERCC1 EID3 TTBK2 ZZEF1 KIF13A MEAF6 SNN FNIP1 HSD17B8 SAMD10 CDK11A MCM3AP LYN DIAPH1 WIPF3 SPCS3 ATAD3A GEMIN5 EPOR MTFR2 CEP70 GIPR CEP68 DESI2
SMYD2 CACUL1 PCYT1A KCTD2 NDUFV3 LEPROT UPF3B NUSAP1 ZNF713 CCNYL1 XPOT GPN2 PI4K2B HIF1A LCORL ATP2C1 SLC22A31 RALGPS1 YEATS4 CHCHD4 CREBL2 MPND NUP43 TM6SF1 DEPDC7
HNRNPUL1 FTCDNL1 ASB6 PSMB9 SEZ6 DNASE1 TBX1 TP73 ENDOG TRIB2 ZBTB49 PPP2R2A ZFX ZPR1 MTHFD2 PGM2 PHTF2 PRPSAP1 MAP3K21 GNAI2 CASKIN2 SNX21 PAQR3 B3GALT6 LSM3
RNF113A MLLT6 ZNF500 RWDD4 CNIH2 TSNARE1 SLC4A2 UPP2 SLC9B1 RNF43 TBC1D7 DOCK2 PPIL4 VPS13D ABHD3 VMA21 PARD6A KLHDC8A PAXBP1 TCP11L2 MLXIP LASP1 ARPC4 ADAM9 PEX13
ITGA7 VASN MPDZ ABCD3 ANP32B GBE1 IZUMO4 TP53BP1 EDN2 MEX3D STRN PHPT1 ECI2 RAB31 ABCA7 ANKHD1 POM121 LTAP1 ZCWPW1 TMEM243 PPIL2 AOPEP DBP DEF8 FAM117B
TBC1D32 KBTBD6 WNT11 IGF1 TMEM250 BMS1 C1QL4 MAPRE1 PDSS1 PDP2 RRP1B TMEM187 POLI ARID4A RABGAP1L TJP1 ADAM17 LYPLA1 FAM171A2 STK32B DMXL1 PEBP4 ZNF710 JDP2 KMT2C
BLOC1S3 CCDC77 MCM9 UBALD2 NUMA1 ARFIP1 CCDC138 TRPM4 UBR4 KLF4 EDARADD BICRAL CMTR1 TMED7 DNAJC16 TEAD1 UBE2M AEN CRACD FBXW2 COP1 MAN1B1 PCSK4 C22orf39 ZNF862
SPACDR BTF3L4 LAGE3 GAN EFNA3 CPEB2 IFT122 SGK1 PINLYP FKBP4 SLBP C2orf42 CEP19 ANXA1 GIPC1 PGLS ATP5MJ ZNF837 SNRNP70 GABPA ZNF322 TET1 SACK1F TMEM38B SRCAP
MPPE1 UNC93B1 WDR35 PCOLCE ANKRD36B TSEN54 ADPRM TSPAN10 PPP6C IFT88 DDX10 HYCC1 SP1 SLC14A1 HNRNPA0 ELOVL2 ZNF8 MARCHF2 C2 ZNF324 P4HB PWWP2B DIPK1B INTS5 RTL8A
TSEN34 VSIG10L PCM1 ZFAND4 GYPE PODNL1 BRD4 ZBED1 FAM76B RPS10 SPIDR ZNF260 MAPK11 MORC3 H2BC9 JTB VAMP2 RPAP1 C2CD5 TTC9B CNPPD1 DUS1L MICB MITF HACL1
TEX38 WDR48 ANXA7 IFNAR1 CHMP6 POLR2C MIB2 LSR DNAJC3 FBXO27 DHCR24 TLCD3A ST6GALNAC6 RAN SETD6 KLHL42 CDT1 ADORA2A TIPRL DDX1 PYCR2 COX11 FAM110A LRRC59 ASXL1
ZER1 SSBP1 INPP4A RAB20 PIGY FAM241B ZNF653 RGS19 UIMC1 COXFA4 MAGOH ANKRD33B BCL2L2 CMPK2 NTMT1 SLC30A1 MARK4 FBXW4 RHOBTB1 ARIH2 ATXN2 EED SIK3 EOLA2 PBX2
CARD8 TUFM SYNCRIP KLHDC10 TRIM27 IGHMBP2 CDHR3 ALAS1 SLC35A1 TEX10 CMIP MBTPS2 CCSAP SLC41A2 CYP51A1 GLI4 TFAP2A SSBP3 SEPTIN4 PABPC1 SGSM1 BLMH TLCD5 PPP4R3B NEMP2
FOSL2 PMPCA ZFP64 ATP5PD BAIAP2 SLC6A8 RAD54L SLC75A1 CDC20B FARSA SUSD1 PRIMPOL BRI3BP WSB1 APPBP2 ARF3 BRCA2 MED24 ITGA2B KIAA1549 CKB SOD2 TMEM37 ZAR1L SRP54
TRA2B ZDHHC8 LRRC7 CCND3 ACE TRPT1 RNASEK-C17orf49 DLL4 FBXO22 GALNS C2CD2 SETD2 VAPA STAT2 KAT2B ADIPOR1 MPLKIP ARSA MXRA8 DCAF16 MCFD2 MTNAP1 DBNDD1 ANKRD36 CCDC43
TMTC4 CSMD1 KIAA0513 DDX50 MAPK12 ELOC BNIP2 PIGF MSH6 PRNP PCLAF CCDC8 MOSPD3 LZTS3 ENTPD2 NKAIN4 DNAJC30 ARID3B CTBP2 BICD2 TRIM6 ZDHHC12 MCRIP2 ZNF524 HNRNPAB
PAFAH2 DIPK1A ZC3H15 BCAT1 DNAI1 OGFOD2 NOSIP MACO1 SPIRE2 CHML EFHC1 BSG C7orf25 GRAMD1C RTEL1-TNFRSF6B PLPP5 YKT6 TEPSIN MCF2L2 ARID5A IRF2BP2 PPP1R16A HSDL2 CFAP161 NAXE
CNOT8 STK32C ACTR1B STX2 POLR2L CAB39 ARHGEF19 DCTN2 COMMD3 RDX SPSB1 INSR ZBED5 ERGIC1 DNMBP RCOR1 MS4A3 SH3BGRL3 ADAP1 HDAC3 SSR1 TSPAN12 KLHDC8B GATD1 CYC1
STARD4 WNK4 HACD3 STK16 TSPAN32 SEPTIN9 SLC25A10 GPC5 MAN2B1 AMOTL1 HSDL1 CTSV LARS2 PNO1 CTSA BLM DNAJB2 PHLDA2 TNRC6C KIF17 SPRING FASTKD1 TLE5 GART NAPEPLD
TBL2 PRKCB NEK5 MYRF NRM UBE2Q2 PIP5K1C SATB2 FAM131B TSPYL2 FLT3LG SMURF2 ALDH9A1 CELSR2 PTPN6 SNTA1 RPL18A ZFP37 DTNBP1 MINK1 RLIG1 SLC25A51 ICAM4 RNF141 ERCC6L
GPD2 CENPA HNRNPR CFAP210 CDK2 CLTCL1 MAST3 KDM4A FAAP20 EXOSC4 MRPS33 FDPS SERINC4 GSTA4 NR1H3 MIB1 LMTK2 ZDHHC3 CARS2 KDM7A ARL16 C2CD2L TANC1 GTPBP4 NRROS
NOLC1 ENTPD7 GLB1L2 ZNF785 DIRAS1 RABL2B NARF MAK APOLD1 MET SLC30A7 BAHCC1 CPEB3 TICAM2 ELP6 FAM234A NUCB1 ZNF518B PCMT1 MAP1LC3B KRAS LPCAT4 XRCC6 MAP7D1 ARPC5
CREBZF ZNF397 VPS54 NSD3 ZNF609 SIVA1 PPM1K ANKRD28 FCHO2 RCL1 DOP1A GIPC3 XPO5 METTL15 FAM3C CENPE DOCK4 TRIM29 PLPPR3 AXL RALY ACOT7 DOCK11 CMPK1 MARCHF3
TGFBR3 KIF11 FIZ1 SEMA3C DNPEP ABHD17A TMEM44 GOLPH3 CARD19 HECA NAMPT GID4 FKBP3 EPC2 ATP13A4 EP300 NDUFA6 UBR3 KDELR2 PIAS2 POLD3 CDC42EP4 SNX1 MAN2B2 FAM114A1
NPEPPS ADPRH PRKCQ RIT1 RBM27 CTU2 RXYLT1 RASSF5 B4GALT5 FEZ1 N4BP3 PLD1 PGAP3 ZFP14 MYL11 SNAPC1 VARS1 FUOM MROH6 ERI2 MAP4 TPK1 ATP2A2 PRDM10 SLC2A4
MTA2 SLC25A28 FBRSL1 CAPN1 TOM1L1 CHD7 UBE2E3 PYGO2 GNAT2 TXNDC9 CCDC91 KHK ATG4D CLYBL PYM1 SPINK4 CXorf38 TIGD1 ZBTB48 TAL1 SQLE CAMTA2 SRSF1 RGL1 MBD6
ADCY7 OSBPL6 CPAP GPR3 MEIG1 CDR2 ZNF576 CALM1 KMT5B RABIF WASF3 PPP1CB ELMOD1 LRRC23 CYREN VAV1 IPO9 NAA30 ZNF57 ZFP91 NMT1 SLC25A27 GPT2 PTK7 MTMR9
TAF9B OXLD1 UPP1 FPGT GCKR KANK2 SLX4 GALNT6 ATP6V1E2 SPTB SBK1 PPP2R5B ALKBH5 FITM2 SPI1 TAMALIN SMG5 ENO2 FANCA SPTLC2 SDHD NPB NFIC TOB1 RIMS3
PTPRH CORO6 ALKBH2 TOE1 ZNRF3 ULK1 SEC13 PTOV1 CPSF6 CYB5R5 NDFIP1 INPP5E TRIM45 SPRY2 PATL1 ABHD14A-ACY1 TBC1D5 YBX3 PLA2G15 HSD11B1L EML1 DHRSX TSNAXIP1 BFSP1 RFX3
ZBTB37 VCL MLXIPL LHB RANGAP1 NECAB2 PCK1 GOLGA8B POMGNT2 ACAD11 ABCC5 SAP25 AP1M1 TMEM231 MSANTD3 PCNT PLEKHM2 ZFPM2 PPP1R3B AMD1 PLA2G6 NAPB ZNF670 HEXA APLF
NAT14 RIPK2 GAB3 THAP12 NUMBL FGF18 FADS1 ZBTB17 RPS29 NEK1 MRPS2 ATP1B1 MPC1 RCE1 SNX5 TRIM41 AHI1 DENND5B MID1IP1 MIS18BP1 TUSC3 CHAMP1 PRCP SNX33 HNRNPA3
IRS1 SLC39A8 DCAF1 EP400 RAP1GAP TBX6 PCMTD1 NUB1 ASAP1 EPHA2 OR2AT4 LBR TBPL1 DYNC1H1 KHDRBS1 TCF12 GRK1 TARBP1 ZNF501 BOP1 KHSRP MAPK8 ATP6V1F IQGAP2 SFT2D2
IMPA1 PCED1A WDFY2 PLCL1 AP3M2 SPAG17 UBFD1 ABI2 FAR1 SPTBN1 C17orf113 NDUFAF8 LSM1 AAMDC BBS9 MYLIP DNAJC14 KLHL36 RBFA SH3YL1 CUEDC1 YWHAH ARFGAP2 PPID CKAP2L
RAB22A FAM228B JOSD2 ZC3H7B DCAF13 TRABD TM7SF2 KLF6 MGME1 PKD1 NADK CYBA KCTD19 TIMM8B PLEKHO2 HEMK1 MBD3L1 PRICKLE1 NRARP CALM2 BCL9 PALD1 STEAP3 TRAPPC14 CPED1
PRUNE1 MTFP1 TSEN2 HDAC7 PLEKHA8 PIP5KL1 CDK17 TUBGCP2 OSBP2 SNX14 STXBP4 PHIP CDS1 AGFG1 TMEM35B HSD17B10 PYCR1 PER3 GLA KCMF1 BAG6 CAMLG LATS1 FPGS ELF4
RNASEH2B NDUFV1 LAMTOR4 PARP12 ZNF507 SLC30A6 ANKRD24 ISOC1 GPBP1 KIAA1143 SSH3 ODAD4 ACAD10 GMEB2 MBTPS1 TMEM200B SENP8 MCCC2 PSMG2 ZNF384 ERCC5 DNAJB14 YTHDC2 ATF7 CXXC5
DYRK3 GNB1 ADGRL1 AKAP10 AGPS STARD3 ID3 USP33 DHRS1 HNRNPH3 HOMEZ PTPRJ PTBP3 STOM FLCN EEF1A1 RASSF4 TLN2 GGA3 ARHGAP28 COX15 MXD4 AUNIP BACH2 RGS9
KDM1A WDR1 CFAP20 ANGPTL6 STRN3 AUP1 TEX22 PLEKHH3 NTAQ1 APBA2 CCDC194 SMAD6 EMID1 CNNM2 CYBRD1 TOMM20 CEBPB POU3F1 POFUT3 BTBD18 TMEM200A TOM1 WDR33 CRTC1 EXOSC1
ABCF3 SLC25A36 POU6F1 MRPS25 HSPE1 MAP3K1 DAPK1 TMPO GTF3C6 ADI1 DDX46 USP35 GAS2L3 TTL LRRC20 XBP1 ACTR2 FAM177A1 GNB4 PIEZO1 FLNA ANKRD13D MAPK3 OAF ADAMTS3
LNP1 CEP55 SELENOO IGSF8 DCTN5 CEP104 MYO1D CASC3 POM121C ETV5 ZBTB24 DUSP4 CYRIB ANP32A MTA1 TMEM158 PON2 CALU SORT1 NBEAL2 HARS1 MZT2A UQCC6 OXSM IMPDH1
ASH1L SPAG4 ATP5IF1 PRKCZ HOMER2 APH1A EIPR1 SLC38A8 DKC1 OTX1 PPP2R5D PATL2 DNAJC19 DEPDC1 PIGV TRIM68 DUSP1 SLC35B3 XYLT2 TTC19 SLC1A5 GTF2B LIMS1 CASP6 TCF7
MRPL45 KIF20B RADIL TMEM201 PPP3CC UBA7 TMEM50A STRBP SNCA MYO6 PTBP2 NEMP1 TENT5C MTCL2 ZFP30 RASD1 KIAA1958 HDHD5 NR2F6 PIGG CTF1 CCDC57 FANCD2 POLR3C ST3GAL3
TLNRD1 XPNPEP1 MYO19 DNAI4 GET1 PLK3 BTAF1 SLC22A15 TMEM164 SLCO3A1 REV3L FGF19 TLCD1 TBC1D17 BAG1 ATN1 CCDC85B FAM222B XPO7 C19orf47 CYTH3 FBXW7 SYNGAP1 VEPH1 TRIM44
BBS4 SERPINB1 TIMM50 ZNF800 FAM117A DSCC1 GAK ZMYND19 ZC3HAV1 AKAP17A CBFB GATA2 ERI3 LMBRD2 FAF1 HMGCS1 SBNO1 TINF2 CTSC PDSS2 THEM6 SLC27A2 SRSF2 FLYWCH2 FAM184A
HBD KLF3 TRIP10 E2F8 REEP4 ALKBH7 MIGA2 RBM4 FAM47E YRDC EEFSEC UBE2J1 TRIM67 TRAPPC9 DUS2 CARMIL3 TERF2IP MAGIX KRT8 APTX GNB1L PLEKHG6 SRGAP1 IL1RAP E2F1
ATR KCNH3 HMGA1 RBM25 NPL ABCA10 XRRA1 PXT1 IGFBP4 DYNLRB1 HS6ST1 GFER YPEL3 YBX2 PRRC2B ZFP90 NAA10 MIDEAS NOS1AP TMEM131 MTHFSD MTCH1 EFR3A NAA35 RMND1
MAIP1 ADSS1 ANKRD52 SHPRH VPS37A ORC2 GNAO1 FRRS1 TRMO BCORL1 WDR53 PPP1R21 EDEM2 LIG3 DYNLT2 CASP9 C14orf180 MRPS26 DDX42 SLC25A43 FLOT2 TRIM6-TRIM34 EPS15 AGPAT3 ETFBKMT
TAF4B KLK13 SPPL3 NOM1 NEU1 EDF1 EHMT2 TMEM86A LRP8 DCAF8 ABHD8 PPDPF PGPEP1 SMIM10L2B DPP7 NDUFC2-KCTD14 DEDD TESK1 TRPM7 MOB3C SLC18B1 PIGZ ATXN7 POLR3D NACC2
LSM14A SLC16A6 SPAG9 DENND4A STYX JMJD7 PRRT2 HNRNPF HEY1 SMARCD3 ANK3 TBX18 OTUD6B NUP93 RING1 GPAT4 FKBP9 NDFIP2 TNFAIP2 CRISPLD2 SIRT2 PIP4K2C DIXDC1 PLAAT3 RNF138
UNK AMHR2 EPB41L5 FAM53C KLHL32 SDHC TMEM106B PIGS WHRN TACC3 RAP1GDS1 BRD3 MRPS34 TFAP4 CCDC186 FAM89B HRAS ATP13A3 TTLL12 METAP1 RPL12 NRDE2 SAR1A DPY19L3 CMBL
GMFB KARS1 CAMK1D LAMTOR1 ICE2 SDE2 CDCP1 ZFP69B PIP5K1B PARP6 SRSF8 MKRN1 PAX6 NUP58 LSM10 PTGR3 GRM4 JPH1 SMG9 KBTBD8 GLIPR2 ZNF513 METTL5 WWC3 NSUN5
CCDC17 RPS6KA1 AGK STMN1 R3HCC1L IQSEC1 NIFK INTS1 MARCHF8 PACC1 ORAI1 XPO6 STYXL1 ZCCHC4 UBE2J2 CD59 NMRAL1 RRP36 EML4 SLC33A2 WNK2 ARID2 PLK1 LYNX1 POLA1
TPI1 ELOB RPL35 DGCR8 FHOD1 ING2 DUSP21 NDUFAF1 SULT6B1 ROPN1L CEP131 PPP1R9B CCDC78 ZNF697 IGF2BP2 PLAUR ZBTB21 NELFB FGFR3 KYAT1 CTNNBL1 FOXL2NB CCDC125 PNPO PRMT2
BCL7C RAB40C SLC25A23 PHYKPL VAPB GSK3A TDG IFRD1 EML6 CRTC3 MIEN1 CACNA2D4 PPIB BRIX1 PAXX ACACA UBE3A RNASEH2A KLHL7 SHB CRPPA LIMA1 COMMD5 SLC46A1 MICOS13
FOXO1 THOC7 RMND5B POLG GATAD2B TSPAN14 ZNF771 CFL2 EFNA4 FOXL2 SEMA6C DNAJC11 MAX MSMP ANKRD44 ACTR10 SLC2A1 OSTF1 SLC40A1 HEG1 MTRES1 STRADA PSMD6 HSP90B1 USP14
EIF2S3 TBXAS1 MIOX NDUFAF3 CDON MRAS TUBB8 SP6 GTF2H5 SNX19 MTPN UBE2A MVB12A TSKU DCAKD SNX13 CDC14B RAP2C BIRC6 MKLN1 TRIM14 SEC62 SLC25A20 PIERCE1 TMBIM6
MYBPHL CNNM3 NATD1 TERF2 HILPDA MCOLN1 SPAG1 HAPSTR1 BZW1 RGS14 KAT14 KRT19 EPG5 SQSTM1 BCOR JMJD4 SMPD4 PBX3 MTDH LRRC37B ZFYVE9 CDK6 GIPC2 ARF1 RPH3AL
PPIF RPS6KA2 EBF2 PIERCE2 NUP188 TBC1D23 MOCOS ORC5 SESN2 OSR2 BEND3 MALSU1 PPM1F ASIC1 PPP3CB OXCT1 DEPDC5 TAFA2 TTC39A SLC35F6 GAB1 MCM8 LRRK1 SMAD4 ZFAND1
ZMAT1 DMAC2L VPS13A SRRM1 KIF2C TRIT1 MYPOP RBL2 ENTPD6 BLOC1S5-TXNDC5 TRMT11 CACNB1 EMC6 PPP1R3F MCPH1 SRP14 RBM28 UBL4A MINPP1 MYO9B AXIN1 DPH3 NMRK1 ACOX3 XPA
PRDM4 PCNX1 TEX30 CRYZL1 CALR CISD1 ZNF652 TNPO1 OGT SOD1 STX17 MESD TUT7 STOML2 TRA2A AFTPH SYNGR3 CLIP2 EEF1AKMT2 TPMT ATMIN ARAF TSPAN13 H2AX FAM53B
EXT2 PDCD2 FBXO6 MAD2L2 GLE1 TMPRSS9 NECAB3 PPP1R13B ZNF641 SLC4A1 STARD9 ILDR2 ALDH6A1 TMUB1 MRM1 GNAI3 MED8 RAB3A DERA LYSMD3 DNPH1 DRG1 PTTG1 UBE2K ZNF274
PHYHIP KPNA3 CACFD1 CASP3 AFG2A RP9 WIZ KRTCAP3 TMEM222 ZNF341 IDS PTPRS CPNE1 SMCHD1 ADAM22 FMO5 RUSC2 PIGC ATXN7L2 ZNF639 PPA1 TMEM60 PRKCG MASTL MAML3
MARCHF6 ARHGEF4 COPS5 MRGBP CCDC9 GPI SLC10A3 YPEL1 STIL FAF2 DFFB MUS81 ZNF557 STRADB TRERF1 SVBP IKZF1 MAP2K1 ECD RALA AZU1 UNKL MIMS2 IMPACT ZNF321P
ZC3H4 MTG1 PIGU SUMF2 PTPN23 RCN3 ABHD15 ADAT1 ETNK1 DNASE1L2 H1-2 TESC RAD51D IGF1R TRIM5 CMTM3 PDK1 TAS1R1 EMC10 PPIA DLX4 ZNF638 DUSP5 DGLUCY CITED2
PKN3 SLU7 KCNJ11 RYK SREK1 PIF1 SNRPA1 DDHD1 LRSAM1 CEBPA SOS2 UNC13D CAPN2 RAD23B TMED5 GNPDA1 PDIA3 MRM3 KRABD2 SLC38A2 GIGYF2 SLC25A15 AKR1A1 INPPL1 PHF6
FUCA2 CFAP221 PI4K2A DPYSL4 METRN ASAH1 LRRC75B SOX18 DNAH2 FASTKD5 HJURP PNPT1 LRRC27 TBXA2R ALG3 SLC31A2 DNAJB6 CEP57 PRAG1 HES4 ZSWIM7 SH3GLB1 TEX9 RMC1 DNAH14
MRPS27 HDGF ALDH1A2 KIAA0319L MAN1A1 NME2 OXNAD1 MTRF1L INTS14 ZNF311 RSBN1L CCT6A FKTN ZNF408 GIT2 CATSPERD BRD7 AMN1 MTFMT VPS51 PKD2 SMARCC2 RTKN SGSM2 CCDC106
ZNF778 TBC1D8 KDSR UBA2 STMN3 IFT46 CSNK1G1 TM9SF3 EIF4EBP2 DIAPH3
